Organism: Saccharomyces cerevisiae S288C
Source: Saccharomyces Genome Database phenotype annotations

Genes whose perturbation gives this phenotype (1):
- HPT1 (hypoxanthine phosphoribosyltransferase): unspecified, classical genetics PMID:6355764

Phenotype: resistance to chemicals: decreased (8-azaguanine)
Parent terms: is a resistance to chemicals: decreased
